spermatogenic failure 71
Mus musculus, Alliance of Genome Resources disease annotations

A spermatogenic failure characterized by nonobstructive azoospermia that has material basis in homozygous mutation in the ZSWIM7 gene on chromosome 17p12.

Identifier: DOID:0070570
Synonyms: SPGF71
Parent terms: is a autosomal recessive disease; is a spermatogenic failure
Evidence codes: IEA electronic annotation

Associated genes (1):
- Zswim7 (zinc finger SWIM-type containing 7): implicated via orthology, IEA based on ZSWIM7 (Hsa)
